# TG(22:6(4Z,7Z,10Z,13Z,16Z,19Z)/20:5(5Z,8Z,11Z,14Z,17Z)/22:6(4Z,7Z,10Z,13Z,16Z,19Z))[iso3]

Organism: Homo sapiens
Source: Harmonizome dataset HMDB Metabolites of Enzymes
Set type: metabolite
Association: protein-metabolite associations by manual literature curation
Measurement: association by literature curation

Genes (26):
- APOC2 (apolipoprotein C2)
- CEL (carboxyl ester lipase)
- CES1 (carboxylesterase 1)
- DGAT1 (diacylglycerol O-acyltransferase 1)
- DGAT2 (diacylglycerol O-acyltransferase 2)
- GPAT3 (glycerol-3-phosphate acyltransferase 3)
- LIPC (lipase C, hepatic type)
- LIPE (lipase E, hormone sensitive type)
- LIPF (lipase F, gastric type)
- LIPG (lipase G, endothelial type)
- LPL (lipoprotein lipase)
- MGLL (monoglyceride lipase)
- MOGAT1 (monoacylglycerol O-acyltransferase 1)
- MOGAT2 (monoacylglycerol O-acyltransferase 2)
- MOGAT3 (monoacylglycerol O-acyltransferase 3)
- MTTP (microsomal triglyceride transfer protein)
- P4HB (prolyl 4-hydroxylase subunit beta)
- PLB1 (phospholipase B1)
- PLIN4 (perilipin 4)
- PNLIP (pancreatic lipase)
- PNLIPRP1 (pancreatic lipase related protein 1)
- PNLIPRP2 (pancreatic lipase related protein 2 (gene/pseudogene))
- PNLIPRP3 (pancreatic lipase related protein 3)
- PNPLA2 (patatin like domain 2, triacylglycerol lipase)
- PNPLA3 (patatin like domain 3, 1-acylglycerol-3-phosphate O-acyltransferase)
- PNPLA4 (patatin like domain 4, phospholipase and triacylglycerol lipase)

Link: http://www.hmdb.ca/metabolites/HMDB10560
